Transcription factor: ARNTL2 (basic helix-loop-helix ARNT like 2)
Species: Homo sapiens
Database: ChEA3 tissue library, all tissues
Content: genes co-expressed with the factor in samples of this tissue

Co-expressed genes (300):
EDEM1, KRT18P34, SNX8, TRIM69, TBC1D13, FAM149A, CH17-39B16.5, ABHD16B, GOLGA2P7, SH3GL3, ZFAND3, UCK2, ITGA2, FERMT1, AC025263.3, SPRED2, KCNJ18, PRR16, FGFBP1, GUSBP6, GJB3, PPP2R3B, GUSBP8, TLCD2, GS1-124K5.12,
RP11-341D18.5, ITGB1, LRRC37A14P, ITGA3, DISP1, TSPAN17, MGAT5, ANXA2, ARHGAP29, CAPN2, NT5E, MYOF, F3, SERPINB5, ZNF81, GPR87, ANLN, FAM199X, TTLL12, ALDH1A3, KRT18P52, MYO1B, DCBLD2, FOSL1, CEP55,
ADGRF4, LAMC2, CEP72, MET, CDCP1, IFNWP19, GNG12, EPHA2, SUMF1, SFN, TP63, ADAM9, ELAVL1, NOS1, LAMA3, LAMB3, CPSF1P1, GNPNAT1, S100A16, ZNF536, EHD4, PPP1R14C, FLNB, ACTN1, PTHLH,
TPM4, RIPK4, IRF6, MICALL1, SNAP47, BCAR3, MAPKAP1, DPY19L1, CAV1, TGFA, FRMD6, BNIP2, SDC1, SSR3, NCEH1, PPP4R1, LRRC59, AHNAK2, SLC52A1, KMT2D, KRT5, TRAF7, BMP8B, TNFRSF12A, ADGRF1,
ASPH, ITGA6, PLEK2, GJB5, CDH3, PVR, ATP13A3, TMOD3, FZD6, TXNRD1, FAM74A4, TRIM14, NIBAN2, SPATS2L, FAM20B, DHX9, PPP1R13B, CD109, ANXA8, GJB2, PLAU, PDCD1LG2, SACK1G, DSG2, WIZ,
PKM, GJB4, PALM2AKAP2, MELK, PI4K2B, NRP1, KRT6A, ARHGAP11A, PTPN14, SHC1, ARSJ, MYO1E, PSMD2, C3orf52, ATL3, SDC4, VEGFC, SNTB2, RBMS2, DUSP5, CAV2, ICMT, CRIM1, TINAGL1, THBS1,
IPO7, DSG3, HAS3, OSMR, UBE3C, HIF1A, DKK1, TWF1, ETF1, TUBB6, KTN1, TNS4, CCDC134, ANXA3, ACTN4, KRT17, CCND1, NAA50, ASCC3, ATP10D, MMP7, EVC, TNFRSF21, KPNB1, PTPRJ,
IL20RB, LIMA1, CTNNAL1, INAVA, ANXA8L1, CRYBG1, CD59, SPAG11B, HROB, EXT1, PERP, PTPRK, SLC38A2, ALCAM, SLK, ECT2, EIF2S1, ZNF142, FBLIM1, KRT7, OR13I1P, SLC9A7, CD80, BNC1, DNAH14,
RSU1P3, KRT34, RPS4Y2, MTHFD1L, LMNB2, RP11-98J23.2, ITPRIPL2, RAB43, TFDP1, ZDHHC5, SHCBP1, IL31RA, S100A14, COL13A1, EHF, COL17A1, SIGLEC15, NET1, ASAP2, CD44, PLLP, GUSBP1, RP11-809N15.3, UPP1, RAI14,
IRAK1, LDLR, MAL2, SHB, SRXN1, GUSBP4, SH2D5, UAP1, EIF2AK2, WDR1, MYO1C, TRIO, AJUBA, LAD1, ENTPD7, SERPINB7, RAD23B, RP11-687F6.4, TCF19, ATAD2, POLR1A, KLK7, ETV7, LETM1, SEMA7A,
NT5C2, ARHGEF28, ZBTB38, G3BP1, DESI1, NUFIP1P1, RGP1, GALNT10, SYNJ2, NF2, C19orf33, CAST, KIF1C, F2RL1, DDX21, GSDME, PPP1R14B, ITPR3, BEND3, KIF23, AC090094.1, SEPTIN10, ABL2, MMP14, TRNP1,
BZW1, RACGAP1, MTDH, DSC3, ABCE1, PTPN11, EMP1, NUP58, RRM2, TASOR2, SLC7A1, SGMS2, PDS5A, MTFR1, SLC68A1, DRAP1, TACSTD2, TRIP12, SMURF2, MBD2, CLIC4, MTHFD2, TJP2, PHLDB2, RP11-545J16.1
